Gene class: Elevated expression in medium spiny neuron (brain cell type)
Species: Homo sapiens
Database: Human Protein Atlas

Genes (194):
- SYTL5: (cell type enhanced, 201.9 nCPM)
- DGKB: (cell type enhanced, 3076.0 nCPM)
- RASD2: (cell type enhanced, 68.1 nCPM)
- PDE7B: (cell type enhanced, 1106.8 nCPM)
- KCNIP2: (cell type enhanced, 158.2 nCPM)
- P2RY1: (group enriched, 25.6 nCPM)
- GNAL: (cell type enhanced, 1131.3 nCPM)
- TH: (cell type enhanced, 5.5 nCPM)
- GPR139: (cell type enhanced, 20.1 nCPM)
- ETV3L: (cell type enhanced, 2.1 nCPM)
- RIC8B: (cell type enhanced, 724.3 nCPM)
- DDIT4L: (cell type enhanced, 13.2 nCPM)
- DACH1: (cell type enhanced, 810.4 nCPM)
- PCP4: (cell type enhanced, 451.2 nCPM)
- ARHGAP40: (cell type enhanced, 3.6 nCPM)
- C6orf141: (group enriched, 82.3 nCPM)
- DRD2 (dopamine receptor D2): (cell type enriched, 148.7 nCPM)
- COCH: (cell type enriched, 282.4 nCPM)
- CIMAP2: (cell type enhanced, 10.3 nCPM)
- TERT: (cell type enhanced, 3.9 nCPM)
- COL17A1: (cell type enhanced, 1.6 nCPM)
- GAD2: (group enriched, 397.4 nCPM)
- OPN4: (cell type enhanced, 19.8 nCPM)
- PDE10A: (cell type enhanced, 3075.4 nCPM)
- HTR1D: (cell type enhanced, 6.1 nCPM)
- PNPLA5: (cell type enhanced, 8.1 nCPM)
- CAMK4: (cell type enhanced, 1197.4 nCPM)
- DDO (D-aspartate oxidase): (cell type enhanced, 11.0 nCPM)
- NGEF: (cell type enhanced, 319.9 nCPM)
- LOXHD1: (cell type enhanced, 51.1 nCPM)
- NPNT: (cell type enhanced, 98.7 nCPM)
- KCNH4: (group enriched, 116.1 nCPM)
- CPNE5: (cell type enhanced, 206.2 nCPM)
- LINGO3: (cell type enhanced, 10.3 nCPM)
- RAP1GAP: (cell type enhanced, 436.8 nCPM)
- ONECUT2: (group enriched, 258.1 nCPM)
- LRRN4: (cell type enhanced, 1.9 nCPM)
- ABHD12B: (cell type enhanced, 29.7 nCPM)
- ANKS4B: (cell type enhanced, 6.2 nCPM)
- FAM9B: (cell type enhanced, 16.7 nCPM)
- NPPB: (group enriched, 1.8 nCPM)
- MYB: (group enriched, 30.6 nCPM)
- DACT2: (group enriched, 18.1 nCPM)
- HIPK4: (cell type enhanced, 35.5 nCPM)
- ANKRD55: (group enriched, 75.3 nCPM)
- DLX6: (group enriched, 16.5 nCPM)
- DRD3: (group enriched, 57.9 nCPM)
- DGKK: (cell type enhanced, 6.6 nCPM)
- REM2: (group enriched, 2.8 nCPM)
- PENK: (group enriched, 341.4 nCPM)
- PHACTR1: (cell type enhanced, 9113.3 nCPM)
- AKAP5: (cell type enhanced, 66.7 nCPM)
- OTOF: (group enriched, 116.2 nCPM)
- ACE: (cell type enhanced, 7.4 nCPM)
- RXRG: (cell type enhanced, 29.6 nCPM)
- ANKRD34B: (cell type enriched, 110.1 nCPM)
- TK1: (cell type enhanced, 2.3 nCPM)
- DCDC2C: (cell type enhanced, 52.2 nCPM)
- RBM20: (cell type enhanced, 156.0 nCPM)
- IRX6: (cell type enhanced, 1.4 nCPM)
- SV2C: (cell type enhanced, 578.8 nCPM)
- GPAT2: (cell type enhanced, 3.9 nCPM)
- ADAMTS3: (cell type enhanced, 287.7 nCPM)
- ARPP19: (cell type enhanced, 368.0 nCPM)
- HTR6: (cell type enhanced, 15.5 nCPM)
- RGS9: (cell type enhanced, 375.4 nCPM)
- PDE1B: (cell type enhanced, 260.4 nCPM)
- B3GALT5 (beta-1,3-galactosyltransferase 5): (cell type enhanced, 80.8 nCPM)
- KRTAP10-4 (keratin associated protein 10-4): (cell type enhanced, 1.1 nCPM)
- PRB1: (cell type enhanced, 20.1 nCPM)
- GJA3 (gap junction protein alpha 3): (cell type enhanced, 1.8 nCPM)
- ISM2: (group enriched, 6.9 nCPM)
- GPR88: (group enriched, 139.3 nCPM)
- HPCA: (cell type enhanced, 170.3 nCPM)
- POU3F4: (cell type enhanced, 25.9 nCPM)
- FHDC1: (cell type enhanced, 39.4 nCPM)
- SLC9A7: (cell type enhanced, 295.7 nCPM)
- C4orf50: (cell type enhanced, 155.0 nCPM)
- HS3ST5: (cell type enhanced, 705.6 nCPM)
- FAM237A: (cell type enhanced, 3.0 nCPM)
- TTC22: (cell type enhanced, 8.1 nCPM)
- ST8SIA3: (cell type enhanced, 228.0 nCPM)
- TMEM158: (cell type enhanced, 106.9 nCPM)
- HTR4: (cell type enhanced, 469.9 nCPM)
- ZNF286A (zinc finger protein 286A): (cell type enhanced, 2.1 nCPM)
- GNG7: (cell type enhanced, 595.4 nCPM)
- HTR1B: (cell type enhanced, 4.3 nCPM)
- BPIFB1 (BPI fold containing family B member 1): (cell type enhanced, 1.1 nCPM)
- TBC1D26: (cell type enhanced, 19.1 nCPM)
- SLC35D3: (group enriched, 3.9 nCPM)
- MEIS2 (Meis homeobox 2): (cell type enhanced, 1513.3 nCPM)
- RGS8: (cell type enhanced, 79.5 nCPM)
- TRIML2: (cell type enhanced, 1.1 nCPM)
- SLC32A1: (group enriched, 21.5 nCPM)
- TMEM215: (cell type enhanced, 11.6 nCPM)
- TSPEAR: (cell type enhanced, 14.1 nCPM)
- NPAS4: (cell type enhanced, 5.8 nCPM)
- SPEF1: (cell type enhanced, 79.9 nCPM)
- CA12: (cell type enhanced, 120.1 nCPM)
- AMBN: (cell type enhanced, 2.1 nCPM)
- RGS14: (cell type enhanced, 49.2 nCPM)
- SH3RF2: (cell type enriched, 183.1 nCPM)
- SAG: (cell type enhanced, 1.9 nCPM)
- OR2H2: (cell type enhanced, 9.3 nCPM)
- TAC1: (group enriched, 232.6 nCPM)
- SIX3: (group enriched, 50.2 nCPM)
- PPP1R1A: (cell type enhanced, 34.8 nCPM)
- PCP4L1: (group enriched, 56.6 nCPM)
- TNK1: (cell type enhanced, 6.8 nCPM)
- C4orf54: (group enriched, 10.1 nCPM)
- PPP1R1B: (group enriched, 205.3 nCPM)
- DCLK3: (cell type enhanced, 38.4 nCPM)
- ENTHD1 (ENTH domain containing 1): (cell type enhanced, 8.3 nCPM)
- TNFRSF8: (cell type enhanced, 5.9 nCPM)
- SCN4B: (cell type enhanced, 71.0 nCPM)
- TRAIP: (cell type enhanced, 16.6 nCPM)
- GML: (cell type enhanced, 9.1 nCPM)
- CALCR: (group enriched, 22.3 nCPM)
- PDYN: (cell type enhanced, 25.0 nCPM)
- PTPN5: (cell type enhanced, 328.5 nCPM)
- YPEL1: (cell type enhanced, 152.3 nCPM)
- MUC15 (mucin 15, cell surface associated): (cell type enhanced, 4.5 nCPM)
- DGAT2: (cell type enhanced, 16.7 nCPM)
- ISL1: (group enriched, 20.2 nCPM)
- PROK2: (cell type enhanced, 3.2 nCPM)
- SYNDIG1L: (group enriched, 105.5 nCPM)
- NNAT: (cell type enhanced, 409.7 nCPM)
- ANKRD18A: (cell type enhanced, 103.9 nCPM)
- SACK1D: (group enriched, 11.5 nCPM)
- TBL1Y: (cell type enhanced, 51.0 nCPM)
- KCNJ1: (cell type enhanced, 9.6 nCPM)
- COL25A1: (cell type enhanced, 694.4 nCPM)
- EGR4: (cell type enhanced, 16.3 nCPM)
- GPR6: (cell type enriched, 31.9 nCPM)
- MYO3A: (group enriched, 99.2 nCPM)
- PASK: (cell type enhanced, 49.8 nCPM)
- RIPPLY3: (cell type enriched, 4.8 nCPM)
- LPL (lipoprotein lipase): (group enriched, 166.6 nCPM)
- DRD1: (group enriched, 74.5 nCPM)
- CACNG4: (cell type enhanced, 165.2 nCPM)
- STRIT1: (group enriched, 3.2 nCPM)
- MME: (group enriched, 247.5 nCPM)
- GPR101: (group enriched, 21.4 nCPM)
- CYP46A1: (cell type enhanced, 271.1 nCPM)
- MTNR1B: (cell type enhanced, 2.1 nCPM)
- PTPN7: (cell type enhanced, 55.5 nCPM)
- PLA2G4F (phospholipase A2 group IVF): (cell type enriched, 1.3 nCPM)
- ADRA2B: (cell type enhanced, 1.8 nCPM)
- ADAM2 (ADAM metallopeptidase domain 2): (cell type enhanced, 3.6 nCPM)
- NPY5R: (cell type enhanced, 15.5 nCPM)
- SLITRK6: (cell type enhanced, 19.8 nCPM)
- CCDC88C: (cell type enhanced, 222.3 nCPM)
- LRRC10B: (cell type enhanced, 20.7 nCPM)
- SORCS1: (cell type enhanced, 1006.7 nCPM)
- ADORA2A: (cell type enhanced, 46.3 nCPM)
- INPP5A: (cell type enhanced, 311.8 nCPM)
- ZNF732: (cell type enhanced, 18.5 nCPM)
- CYP19A1 (cytochrome P450 family 19 subfamily A member 1): (cell type enhanced, 4.6 nCPM)
- ALOX15: (cell type enhanced, 2.5 nCPM)
- TDRD12: (cell type enhanced, 11.8 nCPM)
- GPR149: (cell type enhanced, 393.6 nCPM)
- DGKH: (cell type enhanced, 849.1 nCPM)
- TMPRSS6: (cell type enhanced, 2.0 nCPM)
- RARB: (cell type enhanced, 638.2 nCPM)
- ENTPD3: (cell type enhanced, 221.5 nCPM)
- NR1I3: (group enriched, 7.0 nCPM)
- BSPRY: (cell type enhanced, 29.3 nCPM)
- STRIP2: (cell type enhanced, 495.2 nCPM)
- LAMP5: (cell type enhanced, 143.6 nCPM)
- MN1: (cell type enhanced, 82.6 nCPM)
- SLC35F3: (cell type enhanced, 2781.8 nCPM)
- CACNA1H: (cell type enhanced, 36.6 nCPM)
- SBSN (suprabasin): (cell type enhanced, 1.3 nCPM)
- SKA1: (cell type enhanced, 1.6 nCPM)
- DLK1: (group enriched, 6.1 nCPM)
- OBSCN: (cell type enhanced, 105.6 nCPM)
- IGSF5: (cell type enhanced, 53.8 nCPM)
- MINDY4B: (cell type enriched, 2.5 nCPM)
- MDFIC2: (group enriched, 4.9 nCPM)
- PRKAG3: (cell type enriched, 1.9 nCPM)
- C22orf31: (cell type enhanced, 1.3 nCPM)
- RXFP2: (cell type enhanced, 12.9 nCPM)
- ADCY5: (cell type enhanced, 668.8 nCPM)
- WNT10A: (cell type enhanced, 9.5 nCPM)
- PRMT8 (protein arginine methyltransferase 8): (cell type enhanced, 179.9 nCPM)
- EYA1 (EYA transcriptional coactivator and phosphatase 1): (group enriched, 208.3 nCPM)
- CALB1: (group enriched, 115.5 nCPM)
- KLF5: (cell type enhanced, 50.7 nCPM)
- ANO3: (cell type enhanced, 1104.8 nCPM)
- EML1: (cell type enhanced, 311.2 nCPM)
- TPBG (trophoblast glycoprotein): (cell type enhanced, 49.2 nCPM)
- RPRML (reprimo like): (cell type enhanced, 45.3 nCPM)
- HRH2: (cell type enhanced, 176.5 nCPM)
- MMD2: (cell type enhanced, 213.5 nCPM)
